# Angioedema

Organism: Homo sapiens
Source: Comparative Toxicogenomics Database

Marker or mechanism genes (6):
- ALB (albumin): PMID 8458210
- HLA-DPB1 (major histocompatibility complex, class II, DP beta 1): PMID 15784113
- HLA-DQB1 (major histocompatibility complex, class II, DQ beta 1): PMID 15784113
- HLA-DRB1 (major histocompatibility complex, class II, DR beta 1): PMID 15784113
- PLAT (plasminogen activator, tissue type): PMID 16184341, 18453163, 20547619
- XPNPEP2 (X-prolyl aminopeptidase 2): PMID 16175507

Identifier: MESH:D000799
